# abnormal outer dense fiber morphology

Organism: Mus musculus
Source: Mouse Genome Informatics, Mammalian Phenotype annotations of single-gene genotypes

any structural anomaly of the highly condensed, modified intermediate cytoskeletal filaments strengthened by disulfide linked keratin proteins that progress from the midpiece to the principal piece of the sperm tail; outer dense fibers are believed to maintain flagellar elasticity and play a role in the protection of the sperm tail against shear forces during epididymal transport and ejaculation

Genes whose perturbation gives this phenotype (42):
- Actl7b (actin-like 7b): Actl7b<tm1(KOMP)Vlcg>/Actl7b<tm1(KOMP)Vlcg> PMID:36617158
- Bbs7 (Bardet-Biedl syndrome 7): Bbs7<tm1Vcs>/Bbs7<tm1Vcs> PMID:23572516
- Ccdc146 (coiled-coil domain containing 146): Ccdc146<em1Cya>/Ccdc146<em1Cya> PMID:38038747
- Ccdc183 (coiled-coil domain containing 183): Ccdc183<em1Osb>/Ccdc183<em1Osb> PMID:37882665
- Ccdc34 (coiled-coil domain containing 34): Ccdc34<em1Fzg>/Ccdc34<em1Fzg> PMID:34348960
- Ccdc38 (coiled-coil domain containing 38): Ccdc38<em1Cya>/Ccdc38<em1Cya> PMID:35587122
- Cep72 (centrosomal protein 72): Cep72<em1Lmgg>/Cep72<em1Lmgg> PMID:36277211
- Cep78 (centrosomal protein 78): Cep78<em1Xjg>/Cep78<em1Xjg> PMID:36756949
- Cfap206 (cilia and flagella associated protein 206): Cfap206<em1Yxc>/Cfap206<em1Yxc> PMID:34255152
- Cfap43 (cilia and flagella associated protein 43): Cfap43<em1Fzh>/Cfap43<em1Fzh> PMID:28552195; Cfap43<em2Fzh>/Cfap43<em2Fzh> PMID:28552195
- Cfap44 (cilia and flagella associated protein 44): Cfap44<em1Pfr>/Cfap44<em1Pfr> PMID:29449551; Cfap44<em1Fzh>/Cfap44<em1Fzh> PMID:28552195
- Cfap61 (cilia and flagella associated protein 61): Cfap61<em1Yqt>/Cfap61<em1Yqt> PMID:35387802
- Cfap65 (cilia and flagella associated protein 65): Cfap65<em1Yqt>/Cfap65<em1Yqt> PMID:34231842
- Cfap69 (cilia and flagella associated protein 69): Cfap69<em1Fzh>/Cfap69<em1Fzh> PMID:30415212; Cfap69<tm1b(KOMP)Wtsi>/Cfap69<tm1b(KOMP)Wtsi> PMID:29606301
- Cfap70 (cilia and flagella associated protein 70): Cfap70<em1Chnsr>/Cfap70<em1Chnsr> PMID:37352829
- Dnah2 (dynein, axonemal, heavy chain 2): Dnah2<em1(IMPC)Tcp>/Dnah2<em1(IMPC)Tcp> PMID:33968937
- Dnah8 (dynein, axonemal, heavy chain 8): Dnah8<em1Osb>/Dnah8<em1Osb> PMID:32619401
- Dynlt2b (dynein light chain Tctex-type 2B): Dynlt2b<em1Ktmr>/Dynlt2b<em1Ktmr> PMID:39827215
- Fam50b (family with sequence similarity 50, member B): Fam50b<em1Zfhu>/Fam50b<em1Zfhu> PMID:40009443
- Katnal2 (katanin p60 subunit A-like 2): Katnal2<m1Anu>/Katnal2<m1Anu> PMID:29136647
- Katnb1 (katanin p80 (WD40-containing) subunit B 1): Katnb1<taily>/Katnb1<taily> PMID:22654669
- Lrrc46 (leucine rich repeat containing 46): Lrrc46<em1Cya>/Lrrc46<em1Cya> PMID:35955660
- Mkrn2 (makorin, ring finger protein, 2): Mkrn2<tm1.1Bhj>/Mkrn2<tm1.1Bhj> PMID:28008940
- Mns1 (meiosis-specific nuclear structural protein 1): Mns1<tm1Jw>/Mns1<tm1Jw> PMID:22396656
- Odf2 (outer dense fiber of sperm tails 2): Odf2<Gt(XL169)Byg>/Odf2<+> PMID:20550699
- Pla2g3 (phospholipase A2, group III): Pla2g3<tm1Murm>/Pla2g3<tm1Murm> PMID:20424323
- Poc1b (POC1 centriolar protein B): Poc1b<em1Xjzha>/Poc1b<em1Xjzha> PMID:37070736
- Ppp1cc (protein phosphatase 1 catalytic subunit gamma): Ppp1cc<tm1Var>/Ppp1cc<tm1Var> PMID:17301292
- Prss55 (serine protease 55): Prss55<em1Huizh>/Prss55<em1Huizh> PMID:33417308
- Qrich2 (glutamine rich 2): Qrich2<em1Xdz>/Qrich2<em1Xdz> PMID:30683861
- Spag16 (sperm associated antigen 16): Spag16<tm1Jfs>/Spag16<+> PMID:15328412
- Spag17 (sperm associated antigen 17): Spag17<tm1b(KOMP)Wtsi>/Spag17<tm1b(KOMP)Wtsi> PMID:29690537
- Spag4 (sperm associated antigen 4): Spag4<tm1(KOMP)Mbp>/Spag4<tm1(KOMP)Mbp> PMID:29663073
- Spag6l (sperm associated antigen 6-like): Spag6l<tm1Jfs>/Spag6l<tm1Jfs> PMID:12167721
- Styxl1 (serine/threonine/tyrosine interacting-like 1): Styxl1<em1Xjg>/Styxl1<em1Xjg> PMID:38168070
- Tbc1d21 (TBC1 domain family, member 21): Tbc1d21<tm1.1Yhln>/Tbc1d21<tm1.1Yhln> PMID:32976492
- Tex44 (testis expressed 44): Tex44<em1Sbbx>/Tex44<em1Sbbx> PMID:38750428
- Tmem232 (transmembrane protein 232): Tmem232<em1Shliu>/Tmem232<em1Shliu> PMID:37371084
- Tnp2 (transition protein 2): Tnp2<tm1Mzh>/Tnp2<tm1Mzh> PMID:11585907
- Tssk3 (testis-specific serine kinase 3): Tssk3<em1Amsa>/Tssk3<em1Amsa> PMID:34623009
- Tulp2 (TUB like protein 2): Tulp2<em1Zfhu>/Tulp2<em1Zfhu> PMID:40009443
- Ube2b (ubiquitin-conjugating enzyme E2B): Ube2b<tm1Jhjh>/Ube2b<tm1Jhjh> PMID:12784252

Identifier: MP:0031356
Synonyms: abnormal ODF morphology; abnormal outer dense fibre morphology
Parent terms: is a abnormal sperm flagellum morphology; is a abnormal cell cytoskeleton morphology
